# non-syndromic X-linked intellectual disability 50

Organism: Homo sapiens
Source: Alliance of Genome Resources disease annotations
Evidence codes: IAGP association of genotype and phenotype; IEA electronic annotation

A non-syndromic X-linked intellectual disability characterized by moderate intellectual disability that has material basis in mutation in a region on chromosome Xp11.3-p11.21.

Associated genes (2):
- HUWE1 (HECT, UBA and WWE domain containing E3 ubiquitin protein ligase 1): implicated via orthology, IEA based on TOM1 (Sce)
- SYN1 (synapsin I): implicated, IAGP

Identifier: DOID:0112029
Synonyms: INTELLECTUAL DISABILITY, X-LINKED 50; MRX50; XLID50; X-linked intellectual developmental disorder 50; X-linked mental retardation 50
Parent terms: is a non-syndromic X-linked intellectual disability
